# neuron fate specification

Organism: Danio rerio
Source: Gene Ontology annotations
Aspect: biological process
Evidence codes: IBA biological aspect of ancestor; IEA electronic annotation; IGI genetic interaction; IMP mutant phenotype

The process in which a cell becomes capable of differentiating autonomously into a neuron in an environment that is neutral with respect to the developmental pathway. Upon specification, the cell fate can be reversed.

Genes annotated directly (10):
- dcc (DCC netrin 1 receptor): acts upstream of or within, IMP PMID:22003409
- fgf19 (fibroblast growth factor 19): acts upstream of or within, IMP PMID:16256099
- fgf3 (fibroblast growth factor 3): acts upstream of or within, IGI with ZFIN:ZDB-MRPHLNO-041109-4, ZFIN:ZDB-MRPHLNO-050714-1 PMID:16256099
- fgf8a (fibroblast growth factor 8a): acts upstream of or within, IGI with ZFIN:ZDB-MRPHLNO-041109-4, ZFIN:ZDB-MRPHLNO-050714-1 PMID:16256099
- isl1a (ISL LIM homeobox 1a): acts upstream of or within, IGI with ZFIN:ZDB-MRPHLNO-060728-1, ZFIN:ZDB-MRPHLNO-060728-2, ZFIN:ZDB-MRPHLNO-060728-4 PMID:16672347; IMP PMID:16672347; IMP PMID:25825735 | involved in, IEA; IBA
- isl2a (ISL LIM homeobox 2a): acts upstream of or within, IGI with ZFIN:ZDB-MRPHLNO-060728-1, ZFIN:ZDB-MRPHLNO-060728-2, ZFIN:ZDB-MRPHLNO-060728-4 PMID:16672347; IMP PMID:16672347 | involved in, IEA; IBA
- isl2b (ISL LIM homeobox 2b): involved in, IEA; IBA
- lhx9 (LIM homeobox 9): acts upstream of or within, IMP PMID:25725064
- mib1 (MIB E3 ubiquitin protein ligase 1): acts upstream of or within, IMP PMID:9007241
- zc4h2 (zinc finger, C4H2 domain containing): acts upstream of or within, IMP PMID:26056227

Further genes annotated to more specific terms (14):
tbx2b dlx4b smo lhx3 lhx4 gli1 shha dlx3b evx1 gan drd4a znf488 mnx2b prdm12b

Identifier: GO:0048665
Parent terms: is a cell fate specification; part of neuron fate commitment
Child terms with annotated genes: spinal cord association neuron specification (1); spinal cord motor neuron cell fate specification (7); ventral spinal cord interneuron specification (6); auditory receptor cell fate specification (2); photoreceptor cell fate specification (1)
